Organism: Homo sapiens
Source: ChEA3 tissue library, lymphatic
Content: genes co-expressed with the factor in samples of this tissue

Co-expressed genes (300):
CIB3, LSM3P2, PRSS2, RP13-13A3.1, PAK1, CDX2, SYF2P2, COXFA4L3, RP11-428F18.2, OR5B12, CTC-311G1.2, RPL37P3, NARS1P2, CTSH, KRTAP5-8, RP11-566F5.1, GAPDHP36, KRTAP10-1, ETV3L, CD101, CD86, CCL3P1, CTB-180A7.8, SUPT20HL2, RP11-433P17.1,
RP11-243J16.8, RP11-747H7.1, GOLGA8EP, LRRC34P1, NT5CP2, RP1-169I5.4, ADAM20P2, RP11-12D5.4, CFTRP3, PDSS1P1, ADGRG5, RP11-481A20.4, XKR3, RP11-642E20.5, HSPD1P10, CTF2P, PABPC1P5, SMIM9, AP000648.3, RP11-158L12.2, RP13-26D14.2, RP11-857B24.3, VN2R1P, GS1-257G1.1, RP11-1059L18.1,
CTC-308K20.3, ACTN3, CYP26A1, TGM5, ERICH3, GTF3AP5, RP11-69H7.4, RP11-484D4.3, ITGB7, AC097533.1, MTND2P5, CETN4P, RP11-525E9.1, RP11-187C18.4, RP11-570J4.1, TICAM2, RP11-790J24.2, RP11-364P2.2, FUNDC2P4, OR3B1P, ITGAX, GRIN1, CCR1, GPAT3, OR2W6P,
GM2AP1, RP11-480D4.4, DNAJA1P1, AC126544.4, CDCP1, SMOX, AKAP14, CSF2RB, SMCO4, CTC-209L16.1, AC003002.4, ATP5MC1P4, OR10Y1P, CA13, SPAG6, PALM2AKAP2, DPP3P2, CFL1P8, RP11-486E2.1, RP11-637O19.3, RP11-149F8.3, MTND2P21, PTGER3, MPPED2, SERPINB8,
ALAS1, AK4P1, SIRPD, AL590762.6, HIGD2B, RAP1BP3, CHCT1, GOLGA8IP, TEX38, MRPS16P1, RP11-408E1.1, CCL1, ZNF736P9Y, RP11-114M1.3, RP3-428A13.1, CALML4, RP1-154J13.3, CICP2, MRPL15P1, DUX4L37, APOL4, ALDOC, LTA, CTD-2576D5.2, ARPC3P5,
NDUFB4P12, SIRPB1, DOK1, LAP3P1, DYNLL1P2, SLAMF7, DDIT4L, ALG2, RPL18AP14, FTH1P4, TREML1, ADIPOR1, SFTPD, RP11-227D13.2, CCL22, NCF2, RP11-348H3.2, P4HA1, FCGR2C, MB21D2, RP11-787D11.1, RP11-622O11.5, CD274, RP11-114H7.2, OR10J7P,
ADGRG3, RP11-90P5.1, SUB1P2, RPL23P11, KRTAP5-3, GOLGA8CP, PRELID1P1, RP11-170N16.2, BANF1P1, GLRX, PPA1, OR4A5, COL21A1, NOD2, MTND1P11, AC073310.4, CPT1C, NPM1P22, C12orf75, PSTPIP2, MTHFD2P6, OTX1, RPS3AP2, ZNF299P, OSTF1P1,
TXNP1, ZAR1L, ISOC1, SLC25A2, C19orf38, OR52E5, HAVCR2, PYDC1, RPS15AP36, OR56B2, C5orf52, SDR42E1P5, MTND4P24, AC006153.3, RP11-1H8.6, CRISPLD1, RP1-172N19.3, NKAIN3, ADAM19, GAPDHP74, MTND2P33, RP11-320P11.1, TMEM86A, FBXO6, SETP11,
RP11-45P22.2, LTC4S, ZNF726, PNRC2P1, MUCL1, GOLGA8N, RP11-372K20.1, EIF4E2P1, GHC-210E9.2, UNC119, KCNJ9, BHLHE40, RP11-170L3.4, TENT5A, GJB7, FAM89A, RPL23AP77, TBCAP1, AK6P2, RP11-90O23.1, GZMA, RP11-1217F2.1, GPX1, HMGB1P29, NCF4,
RP11-349G13.1, ANTXR2, NUDT19P4, PLAUR, GAPDHP20, RPL21P136, OR7E100P, AOC2, EMC7, NOTCH2, MRPS11P1, TRIM51CP, IRF5, RP11-34E5.4, IL15RA, DUX4L50, RP11-151M7.1, RP11-723C11.2, SAP18P1, RP13-580B18.1, MKNK1, TPI1P3, AC013444.1, MR1, ITGAM,
GOLGA8K, RP11-1017G21.3, RPL23AP21, RP11-472I20.6, RPL7P22, USB1, RPL35AP15, CLEC4GP1, TNF, SCPEP1, RP1-199J3.5, RP11-8H2.1, RALB, MSC, RP4-800M22.2, RPL23AP23, PGD, RP11-203L2.3, NT5CP1, RP11-597M17.3, RPL13P6, RPL7AP69, STK17B, RPL12P21, RAB8A,
IGKV7-3, NEK2P4, NCAM1, RP11-63K6.1, RP11-248J23.7, RP1-19N1.1, MTND5P25, UBA52P3, NDUFB4P3, GAPDHP59, MAD2L2, FMO8P, ICAM1, RP11-611O2.2, CTD-2218G20.1, HNRNPA1P35, C7orf25, DRC3, TANK, KRT8P23, RP11-769N21.2, RP11-330M2.3, IL2RB, OSBPL9P3, RP11-568K15.2

Transcription factor: HLX (H2.0 like homeobox)
